MP_DILATED_AORTA
Mus musculus, MSigDB 2026.2.Mm, Mammalian Phenotype Ontology

the luminal space of the aorta is increased in volume or area, usually with an increase of contained fluid

Exact source: MP:0010574

Members (30):
- Fbn1 (fibrillin 1)
- Gm5148 (predicted gene 5148)
- Pkd1 (polycystin 1, transient receptor potential channel interacting)
- Asb7 (ankyrin repeat and SOCS box-containing 7)
- Lsm1 (LSM1 homolog, mRNA degradation associated)
- Klrb1 (killer cell lectin-like receptor subfamily B member 1)
- Hbegf (heparin-binding EGF-like growth factor)
- Wdr27 (WD repeat domain 27)
- Tgfbr2 (transforming growth factor, beta receptor II)
- Pdgfb (platelet derived growth factor subunit B)
- Klf15 (Kruppel-like transcription factor 15)
- Efemp2 (epidermal growth factor-containing fibulin-like extracellular matrix protein 2)
- Tgfb2 (transforming growth factor, beta 2)
- Mrtfb (myocardin related transcription factor B)
- Dnajb11 (DnaJ heat shock protein family (Hsp40) member B11)
- Tnf (tumor necrosis factor)
- Oas1c (2'-5' oligoadenylate synthetase 1C)
- Gla (galactosidase, alpha)
- Tmbim1 (transmembrane BAX inhibitor motif containing 1)
- Thsd4 (thrombospondin, type I, domain containing 4)
- Fnip1 (folliculin interacting protein 1)
- Tgfbr1 (transforming growth factor, beta receptor I)
- Abcc9 (ATP-binding cassette, sub-family C member 9)
- Mus81 (MUS81 structure-specific endonuclease subunit)
- Timp3 (tissue inhibitor of metalloproteinase 3)
- Timp1 (tissue inhibitor of metalloproteinase 1)
- Krit1 (KRIT1, ankyrin repeat containing)
- Spart (spartin)
- Atp7a (ATPase, copper transporting, alpha polypeptide)
- Lox (lysyl oxidase)
